# sclerosing cholangitis

Organism: Rattus norvegicus
Source: Rat Genome Database disease ontology annotations
Evidence codes: ISO sequence orthology

Chronic inflammatory disease of the BILIARY TRACT. It is characterized by fibrosis and hardening of the intrahepatic and extrahepatic biliary ductal systems leading to bile duct strictures, CHOLESTASIS, and eventual BILIARY CIRRHOSIS.

Genes annotated directly (8):
- Abcb4 (ATP binding cassette subfamily B member 4): ISO PMID:15236191; ISO from CTD PMID:16472600; ISO from ClinVar PMID:17726488
- Bcl2l11 (Bcl2-like 11): ISO from CTD PMID:21151127
- Dcdc2a (doublecortin domain containing 2a): ISO from OMIM; ISO from ClinVar PMID:16199547; ISO PMID:27319779
- Dock8 (dedicator of cytokinesis 8): ISO from ClinVar
- Hif1a (hypoxia inducible factor 1 subunit alpha): ISO from CTD PMID:22271822
- Mst1 (macrophage stimulating 1): ISO from CTD PMID:21151127
- Nos2 (nitric oxide synthase 2): ISO from CTD PMID:12612912
- Ubash3a (ubiquitin associated and SH3 domain containing, A): ISO from CTD PMID:27992413

Further genes annotated to more specific terms (11):
Cftr Cldn1 Dnase1 Gnrhr Krt18 Mir155 Mir200b RT1-Bb Tnf Vdr Vegfa

Identifier: DOID:14268
Synonyms: fibrosing cholangitis; ISOLATED NEONATAL SCLEROSING CHOLANGITIS; Sclerosing Cholangiitides; Sclerosing Cholangiitis; Sclerosing Cholangitides
Parent terms: is a cholangitis
Child terms with annotated genes: primary sclerosing cholangitis (11); ichthyosis, leukocyte vacuoles, alopecia, and sclerosing cholangitis (1)
